Organism: Mus musculus
Source: Gene Ontology annotations
Aspect: molecular function
Evidence codes: IBA biological aspect of ancestor; IDA direct assay; IEA electronic annotation; IEP expression pattern; IMP mutant phenotype; ISO sequence orthology

Genes annotated directly (8):
- Dlg1 (discs large MAGUK scaffold protein 1): enables, IDA (occurs in glutamatergic synapse; occurs in hippocampal formation) PMID:20133708; IEP (occurs in glutamatergic synapse; occurs in hippocampal formation) PMID:20133708; IMP (occurs in glutamatergic synapse; occurs in hippocampal formation) PMID:20133708; IBA
- Dlg3 (discs large MAGUK scaffold protein 3): enables, IBA; ISO
- Shank3 (SH3 and multiple ankyrin repeat domains 3): enables, IDA (occurs in glutamatergic synapse; occurs in striatum) PMID:27161151; IEP (occurs in glutamatergic synapse; occurs in striatum) PMID:27161151; IMP (occurs in glutamatergic synapse; occurs in striatum) PMID:27161151; ISO; 1 more
- Dlg4 (discs large MAGUK scaffold protein 4): enables, IBA; ISO
- Mpp2 (membrane protein, palmitoylated 2 (MAGUK p55 subfamily member 2)): enables, IDA (occurs in Schaffer collateral - CA1 synapse) PMID:26880549; IEP (occurs in Schaffer collateral - CA1 synapse) PMID:26880549; IMP (occurs in Schaffer collateral - CA1 synapse) PMID:26880549; ISO
- Shank1 (SH3 and multiple ankyrin repeat domains 1): enables, IDA (occurs in Schaffer collateral - CA1 synapse) PMID:18272690; IDA (occurs in glutamatergic synapse; occurs in hippocampal formation) PMID:18272690; IEP (occurs in Schaffer collateral - CA1 synapse) PMID:18272690; IEP (occurs in glutamatergic synapse; occurs in hippocampal formation) PMID:18272690; 3 more
- Dlg2 (discs large MAGUK scaffold protein 2): enables, IDA (occurs in glutamatergic synapse; occurs in hippocampal formation) PMID:17046693; IEP (occurs in glutamatergic synapse; occurs in hippocampal formation) PMID:17046693; IMP (occurs in glutamatergic synapse; occurs in hippocampal formation) PMID:17046693; IBA
- Tanc2 (tetratricopeptide repeat, ankyrin repeat and coiled-coil containing 2): enables, IBA; ISO

Genes annotated directly: enables, ISO (5):
- Magi2 (membrane associated guanylate kinase, WW and PDZ domain containing 2)
- Ppfia2 (protein tyrosine phosphatase, receptor type, f polypeptide (PTPRF), interacting protein (liprin), alpha 2)
- Shank2 (SH3 and multiple ankyrin repeat domains 2)
- Dlgap1 (DLG associated protein 1)
- Ctnnd2 (catenin delta 2)

GO term: structural constituent of postsynaptic density
The action of a molecule that contributes to the structural integrity of a postsynaptic density.
Identifier: GO:0098919
Parent terms: is a structural constituent of postsynaptic specialization
